vpi2V
Caenorhabditis elegans, WormBase anatomy annotations

Pharyngo-intestinal valve

Identifier: WBbt:0004486
Parent terms: is a pharyngeal-intestinal valve cell

Genes expressed here (1):
- pnc-1 (nicotinamidase): WBPaper00045161
